Gene set: Migraine
Species: Homo sapiens
Database: Enrichr library GeDiPNet 2023
Set type: genes associated with a disease
Resource: http://gedipnet.bicnirrh.res.in/

Genes (189):
ACSF3, ACVRL1, ADA2, ADAMTSL1, ADARB2, AIP, AMACR, APP, ASTN2, ATP1A2, BAZ1B, BMPR1A, C4A, CACNA1A, CALCA, CARF, CCR1, CFDP1, CLVS1, CNNM2, COL1A1, COL3A1, COL4A1, COL5A1, COL5A2,
CSNK1D, DCLRE1C, DNM1L, ENG, EPCAM, ERAP1, ESR1, FAN1, FAS, FBN2, FGFR2, FGFR3, FHL5, GABRG2, GABRQ, GATA1, GATA2, GCDH, GDF2, GP1BA, GP1BB, GP9, GPR101, GRIN2A, HAUS1,
HJURP, HLA-B, HPSE2, HTR1A, HTR2A, IL10, IL12A, IL12A-AS1, IL12B, IL23R, INPP5A, IRAG1, KCNA1, KCNK5, KCNQ2, KCNQ3, KLRC4, KRAS, LEPROTL1, LINC01752, LINC02109, LINC02646, LRP1, MARCHF4, MEF2D,
MEFV, MLH1, MLH3, MLX, MMP17, MPPED2, MRPL37, MSH2, MSH6, MT-CO1, MT-CO2, MT-CO3, MT-CYB, MT-ND1, MT-ND4, MT-ND5, MT-ND6, MT-TC, MT-TF, MT-TH, MT-TK, MT-TL1, MT-TQ, MT-TS1, MT-TS2,
MT-TV, MT-TW, MVK, MYD88, MYORG, NDP, NEDD4L, NF2, NFIX, NLRC4, NLRP3, NMUR2, NOP56, NOTCH3, NRP1, OPA1, PDGFB, PEX11B, PGK1, PHACTR1, PIK3CA, PLCE1, PLCE1-AS1, PMS1, PMS2,
POLG, POLG2, PRDM16, PRKG1, PRRT2, RABGAP1L, RELA, RNASEH1, RNF213, RPL11, RPL15, RPL18, RPL26, RPL27, RPL35, RPL35A, RPL5, RPS10, RPS15A, RPS17, RPS19, RPS20, RPS24, RPS26, RPS27,
RPS28, RPS29, RPS7, RRM2B, SCN2A, SCN8A, SEMA4A, SH2B1, SLC1A3, SLC24A3, SLC25A4, SLC2A1, SLC6A19, SMAD3, SMAD4, SMARCB1, SRPX2, STAT4, STIM1, SUGCT, SUV39H2, TGFB1, TGFBR2, TLR4, TNFRSF1A,
TREX1, TRPM8, TSR2, TWIST1, TWNK, UBAC2, VHL, VSTM4, WAPL, WASL, WDR12, YAP1, ZFTA, ZMYND8
